Gene set: SCHNEIDER-2_cell
Species: Homo sapiens
Database: Enrichr library Jensen TISSUES
Set type: genes or proteins expressed in a tissue or cell type
Resource: http://tissues.jensenlab.org/

Genes (16):
- SNX18 (sorting nexin 18)
- SIDT2 (SID1 transmembrane family member 2)
- LGALS4 (galectin 4)
- ZNF76 (zinc finger protein 76)
- SIDT1 (SID1 transmembrane family member 1)
- LMBR1L (limb development membrane protein 1 like)
- PRAF2 (PRA1 domain family member 2)
- ZNF175 (zinc finger protein 175)
- MSL2 (MSL complex subunit 2)
- GPR148 (G protein-coupled receptor 148)
- CACTIN (cactin, spliceosome C complex subunit)
- CNOT9 (CCR4-NOT transcription complex subunit 9)
- LRRFIP2 (LRR binding FLII interacting protein 2)
- SNX33 (sorting nexin 33)
- SP1 (Sp1 transcription factor)
- ZNF143 (zinc finger protein 143)
